# GO0046628 positive regulation of insulin receptor signaling pathway

Organism: Mus musculus
Source: miEAA, miRWalk GO mature

microRNAs (13):
mmu-miR-122-5p, mmu-miR-125b-5p, mmu-miR-145a-5p, mmu-miR-195a-5p, mmu-miR-199a-5p, mmu-miR-24-3p, mmu-miR-34a-5p, mmu-miR-425-5p, mmu-miR-449a-5p, mmu-miR-758-3p, mmu-miR-7b-5p, mmu-miR-9-5p, mmu-miR-93-5p
